Organism: Macaca mulatta
Source: Gene Ontology annotations
Aspect: cellular component
Evidence codes: IEA electronic annotation

Genes annotated directly (1):
- UQCC1 (ubiquinol-cytochrome c reductase complex assembly factor 1): part of, IEA

GO term: Cbp3p-Cbp6 complex
A protein complex located at the mitochondrial ribosome tunnel exit that is involved in efficient translation and protein complex assembly.
Identifier: GO:0061671
Parent terms: is a mitochondrial protein-containing complex
